Gene class: Histidine biosynthesis
Species: Homo sapiens
Database: Human Protein Atlas

Genes (1):
- MTHFD2L (methylenetetrahydrofolate dehydrogenase (NADP+ dependent) 2 like)
